Compound: PD217938
Species: Homo sapiens
Database: Probes & Drugs

Targets (6):
- LMNA (lamin A/C): biochemical pActivity 4.9
- CA4 (carbonic anhydrase 4): biochemical pActivity 7.7
- CA1 (carbonic anhydrase 1): biochemical pActivity 7.92
- MAPT (microtubule associated protein tau): biochemical pActivity 4.43
- CA2 (carbonic anhydrase 2): biochemical pActivity 7.89
- CA5A (carbonic anhydrase 5A): biochemical pActivity 7.44
